LPS6
Homo sapiens, Harmonizome dataset DepMap CRISPR Gene Dependency

Liposarcoma cell line (Cancer Dependency Map)

Link: https://depmap.org/portal/cell_line/ACH-001791
Set type: cell line
Association: gene-cell line associations by sensitivity of cell line to gene knockdown
Measurement: relative cell proliferation

Genes (1084):
LSAMP, FN1, CCDC191, DNAH11, FAM221A, APOBEC2, TBX18, ARHGEF26, TREM2, FRRS1L, OARD1, TFEB, MREG, TMEM169, NELL1, GMPR2, B4GALNT1, KIF5A, PSME4, CLEC3B, GPBAR1, FAM135B, IL6, WSCD2, CDH8,
FAM43B, PRICKLE4, STRN3, C2orf72, KCNJ13, KLF13, TRMO, EPHA4, ARHGEF25, BAX, C10orf67, CHPF, TNFRSF13C, FRMD8, ZDHHC17, CFD, ACYP2, CHRND, RABGAP1, SUCNR1, PYROXD2, MXRA5, MYSM1, CEP170, DUSP9,
ZC3H12B, UBN1, SLC25A17, AVIL, NALF2, PROC, VWDE, CPE, GRIP1, MS4A15, CSTL1, SUN3, RIMKLA, TMED1, KHDRBS2, SLC30A1, HOXA4, LILRB3, NRG1, CKAP4, MS4A4A, STH, OR4E2, ALDH3A2, SP8,
OR8U1, ROM1, SLC25A27, B4GALT2, MYLK2, CD244, TRABD2B, UQCC6, A4GNT, FAM177B, ZNF587B, OTOL1, CFAP157, SLITRK2, RAB21, ONECUT3, NPPC, LPO, CELSR3, DHRS11, OR52H1, IFNL2, OS9, ABHD5, EFCAB6,
OTUD6A, STRN, ARSJ, LRRCC1, TRIM67, ADAD2, SLC16A8, ALKAL1, NME1, PPP1R12B, HNRNPDL, G6PC3, RHBDL3, SCMH1, SLC23A3, TRIM55, FUT6, KREMEN2, NEDD9, TMEM53, MISP, GRM4, SLC44A1, SZRD1, UBL7,
HSD17B1, B3GNT9, NDUFA12, KCNA3, MUC7, ZNF22, CDH19, GNG3, SOCS1, HECTD3, SLC9A7, GP1BB, SCUBE1, BPNT2, GADD45A, CDH9, CATIP, KCNQ2, SPINK7, ZFPL1, RASGRF1, C5orf22, NUP42, TEX55, THBD,
ISM2, BAMBI, SLC16A10, VWA7, GDPD1, SEZ6, CEMIP, SLIT1, LINGO3, STBD1, OBSL1, UBQLN3, PPM1J, PRODH2, ACVR1B, FZD7, ASB8, RTN4RL2, DBF4B, ZBTB24, KRTAP21-3, MAGEE2, ERV3-1, CXCL3, FAHD2A,
TRPC1, PDP2, PCDH10, CATSPER1, CTSF, TTC19, SERPINF2, ITGB2, APLF, AZU1, LCTL, GPLD1, ANOS1, PDF, PPP1R14A, RIPPLY2, FAM3C, KATNAL1, SETD6, SLC15A2, FLT1, TMEM247, CYLC2, MN1, DSC3,
PTPRT, HACL1, SMCO3, SLC43A1, DAB2IP, SYTL1, BIN1, C2CD4B, SLC23A2, LY6G5C, DAGLA, CBX8, COQ10A, MEGF9, ZNF891, MXI1, P4HTM, KCNC4, GARIN3, ZSWIM1, TMED9, RNF125, NCR2, PLEKHJ1, ZNF771,
SLC35E1, TOR1B, VLDLR, GOLGA2, AMACR, VTN, IGFBP7, ASPH, SRPX, ZNF804A, CEP15, SPATA33, AKAP1, PIP4K2A, GREM1, ADAMTS5, TMEM216, FKBP2, ANGPTL1, IFNA10, RDH5, ZNF600, TSPAN31, TREX2, SDF2,
MAP3K2, HOGA1, OR1N2, ELOVL3, MFSD8, FOXL2NB, PRELID3A, SOX14, TUBB6, SPATA2L, SLC41A1, GNAT2, CALHM5, TGFBR3L, DUSP3, PABPN1L, ANKS1A, VCPKMT, TSPAN1, HOPX, TGFB1I1, SULT1A2, DSC2, RMND5B, PLPP2,
KLHL2, CORO1B, TTC9C, DEPDC1B, ARPC1B, TOGARAM1, PTGS2, ELMO1, PLIN4, COL23A1, AOPEP, PROK1, TM7SF2, EME1, GPR12, RAB2B, ALKBH2, NOXO1, MDFIC, LGALS2, CAPN12, CIPC, C2CD4D, GP1BA, RAB31,
PCDHB6, DBP, CDC42EP2, PTPRJ, BBS4, TNS2, DDHD1, EEF1AKMT3, BAZ1A, ENPP5, ADPRS, AQP11, MGAT5, TARS3, CELF5, MAP4K2, C22orf39, NAGK, OR9G1, PHLDA1, RUSF1, TRIP12, TAGAP, HDHD2, AGAP2,
SWI5, GIMAP7, RNF166, NOTCH2, GFY, FTSJ1, RNF216, COA8, CD22, CFAP96, SP140, DBT, CTNND1, ANKRD40, SMAD9, ANKRD53, BAD, MOS, FAM186B, STOML2, SYN1, TXNDC12, ZNF253, CATSPER2, WASF3,
FAM53C, TMEM80, AMIGO3, RAB34, RGN, REG4, SLC25A37, PIP4K2B, PLA2G2E, ZDHHC23, IGSF3, ANKRD13C, TFF2, GLIS3, OR5M8, PTGES2, NCF2, PPP1CC, CYP4X1, LRIT2, IFNAR1, GPHA2, TESK2, LRP12, ZNF793,
TTL, TUBA8, CD40, CC2D1B, TBC1D8, RNF185, CYP27B1, ANAPC16, KIAA0232, CAPN11, DNAJB14, MARCHF4, PIGY, EIF2D, RPS6KA4, IWS1, NEK1, CSKMT, SLC28A2, ACKR3, ZNF142, LGALS9C, P2RX3, FEZ2, TPRN,
TRIM56, PLEKHG5, OR6A2, CCDC125, PECR, NANOS1, TOP3B, FUNDC1, KLHL33, NIPAL1, TULP1, RTKN2, LINGO2, ARL5B, RETREG2, KLF2, ZNF358, CNTF, OR2T6, SLC16A7, OR6C76, ZNF655, HEXB, CBX7, ACADS,
MBLAC2, TMEM97, GCSAM, MBNL3, TEP1, UMODL1, OAZ1, RTL3, EZH1, PRDX5, KDM3A, MSGN1, BBX, KRTAP8-1, RSPO3, DDAH2, P2RY13, R3HCC1, ATP8B3, TARBP2, PHYKPL, SPINK4, CYP4Z1, SPAG4, S100A3,
FNBP1L, LRRC26, INVS, CKMT2, H3C2, WNT16, ZNF628, POU3F2, CLEC4G, OR5M1, KIAA1328, SNTB2, HIVEP2, CABCOCO1, PRNP, CDH2, SLIT3, ANKRD17, VMAC, PITHD1, SLC31A2, FRAT2, OSCAR, CNIH1, KAZALD1,
SEC23A, SNX24, PLCB2, KRT77, NAALADL2, VAV1, NAP1L2, HNRNPUL2, HOMEZ, SYT7, B3GAT1, COPS9, KLHL13, NCR1, ESYT1, ABL2, FRMPD1, TSPO, IFT70B, PYGM, DND1, LSM14B, OR10Z1, STAC2, NEGR1,
PRR27, TRIM9, SKOR2, SP140L, IFIT3, MFAP4, TMEM115, FGR, EPC1, CEP164, MAML1, TMEM63C, NPAS2, VCF2, HOXC10, TIMD4, LEPR, FXYD2, OR8K1, IL20RA, CDHR4, SLAIN1, GPR135, IRX6, CHI3L2,
DAZAP1, SHISA4, SERTAD4, PSAPL1, KLHL20, SBSN, STEAP1B, CIMAP1B, CTHRC1, RTN3, TPPP2, PCDHB16, GPRC5B, SPATS2, TRIM13, BCDIN3D, PNLIP, ZC3H11D, ZMYND12, CCDC28B, LGALS12, CNIH4, QTRT1, SAMHD1, TXNRD2,
PUS10, PLCE1, GFPT2, DYNC2I2, B4GALT5, FZD9, RAD52, IL15RA, CCDC17, CPNE4, UNC5A, RFXANK, OR10V1, CHML, CHAD, LGALS4, LILRA1, MYO18A, FGF20, MKKS, PNMA1, TGFB1, APMAP, LPP, ANKRD28,
CREG2, OVGP1, TMEM87B, BLOC1S3, TM9SF1, ZNF597, IL1A, WASF1, SLC44A3, MARCHF9, RNF135, CHAC1, ACTRT1, TNNI3K, HOXD11, DGKH, TTLL1, MAGED1, WDFY4, DGUOK, OTUD3, KCNJ6, PPP1R3E, FAM110C, HAS3,
ETFBKMT, VWCE, MLLT6, SELENOH, OSBPL7, TLCD1, HAP1, OR2T12, CARD6, TOPORS, DEF8, APOBEC3B, CYP2C19, IGFL4, MAL, JUN, SCP2D1, ATOSA, TAS2R31, KCNH4, DIPK2B, PHLDA3, TPH2, HEATR9, PRMT6,
AP1G2, NKX2-5, PRSS57, DPYD, KIF2C, PIGS, TPGS2, OR5AU1, OPRK1, TMEM230, FRS3, SLC22A9, MICA, GPR78, NCLN, CELA3A, PTK6, RETSAT, SPAG9, BLOC1S1, MACROD1, MAP1LC3A, FAM174C, GNRH1, CREB3L4,
EPN3, NFATC2IP, WDR44, SLC67A2, NAPSA, CEP95, PDE3A, CYBA, COL6A1, FCRL5, BCL2A1, ARF5, TRAT1, UNC5D, C2CD4A, FBXW12, MMRN1, KLHL42, MDP1, DHRS1, LANCL1, FGD5, GGCX, BCAP31, WDR90,
DDX19A, REX1BD, QRICH1, HLX, LRRC73, NFYA, KBTBD4, NRG2, FOXN3, HECTD1, TNK1, CCN1, RFX8, CSF3, HERC2, PNKD, SEC31A, KCNT2, EOLA2, MEIOC, RFXAP, DNAH1, ACP4, MAB21L1, FLCN,
PNPO, HOXC5, DTNBP1, SCN9A, SCGB1D2, CCNG1, ATN1, MISO1, LASP1, USP38, FGFR1, SORCS3, NECTIN3, NFIA, PLA2G1B, TMEM128, TCEAL8, CAPN1, PIGM, JTB, GIGYF2, CLIP2, PRRT1, MMP19, STOX2,
DBNDD2, AFAP1L1, GIGYF1, PHF1, CCL5, CFAP100, PARK7, TRIM32, APOM, LGALSL, R3HCC1L, NAA30, CLYBL, PARP15, CMKLR1, TM6SF2, APOBR, NUDT22, PLEKHG3, PRMT2IP, SLC35B2, GATD3, CFAP410, RSAD1, CIRBP,
ARLN, CACNG6, DALRD3, PDE3B, CALB1, EHBP1L1, GBX1, ELOA, ULBP2, PPIAL4G, HMGA2, CCL14, ARHGAP4, PPP1R1A, RMND5A, TGOLN2, TMEM132D, GOLT1A, POLH, RWDD1, NUDT11, CHD7, SLC26A6, KRTAP4-3, STARD9,
TMEM158, LILRB1, SVEP1, PROCA1, DAND5, CACNA2D3, CBFB, DESI2, APEH, ZNF845, SCT, GLCE, OR11L1, PIMREG, CEP128, IRGM, SH2D1B, OGA, DHRS13, TREML1, DNAJB12, ZSCAN23, TEX47, CDH24, ZNF770,
CTDSP1, SLMAP, TTC17, MRM1, TAFA2, CABP7, TMPRSS15, DNAJC4, FADS6, PRR32, PHC2, THAP7, METTL2A, TMCO6, CFAP276, CT47B1, NAT9, ZGLP1, PON3, KLK1, SLC25A28, TEKTL1, ST18, AGPAT3, PLBD1,
NPFF, ZBTB8A, MXD3, SLFN14, FHL5, FAM181B, POLE3, FAR1, ZNF503, RUNX2, TRIM61, NFKBIE, PDGFRA, FCER1G, RAB3IL1, TRPA1, CDC42BPG, KLHL11, NR1H3, ANKRD44, CTSV, PRICKLE3, YJEFN3, CPEB3, ZNF90,
AP4E1, TRIM65, STX3, ARX, GPR157, ALDH5A1, PANK2, GGA1, BBS7, MKRN1, KIF22, CFAP57, ASTL, CLHC1, KIR3DL3, TRAPPC14, OSCP1, STUM, ARK2N, FBXO36, CAMSAP2, E2F7, DNAJC15, SUMF1, BSCL2,
MTHFD2, SETD3, PCBD2, FLT4, BLTP2, C1QTNF2, RAB4A, CSF1, MCTP2, SAA4, ZNF414, PREX2, HOXD1, OR5T3, SEC23IP, PPM1H, DBX2, HAGHL, HSPB9, OR4C12, MIPEP, AP1G1, GABRD, CCDC85A, RNF157,
SHFL, GPC1, IL7R, DHRS7C, SLC24A4, C1QTNF6, ZNF292, PRDM6, ITGB3, THUMPD3, AKAP6, INHBE, CHTF18, CEP250, ADH1B, DSG1, MUS81, KRTAP5-2, MME, HOXC11, STING1, HRH3, DRD5, PLXDC2, PCARE,
TMEM200A, POU3F1, MTNR1B, GSDMB, TMEM185B, ARHGAP44, C6orf62, FEM1C, GZMB, INHBA, OR4N5, TMEM223, SAAL1, SPARC, PDS5A, GPX7, PGBDF, ZEB1, RYR3, CLSTN1, SMIM29, RSPH4A, SOCS7, KIFBP, CCDC24,
SMCP, BCKDHB, HENMT1, HPSE, NME2, CACNB3, CORO6, PTPN21, OSBPL3, MRFAP1, CMIP, MSX2, LY96, CNTNAP5, ANK2, MOGAT1, HTATIP2, RCHY1, PABPC4, ITPKC, ODAD3, MPHOSPH9, CLCN5, ROS1, MEX3D,
PNPLA1, DPM2, CNPY1, C1orf56, KHDRBS1, KATNIP, GSC2, RGS5, CD59, FUT9, FANCM, FAM185A, TMEM179B, DENND2B, FRMD5, MFHAS1, PTGER1, DDN, KLF10, MEGF11, RPTN, KRTAP11-1, ADNP2, MTERF2, NIPSNAP3A,
KLK7, SH3TC2, LETM2, NME9, SLC10A1, EVA1B, CIB2, PITX3, POLE4, KDM5A, OR9Q2, UQCC3, LAMA3, CEBPD, IFNW1, AMPD1, ANKRD24, FANCF, POFUT4, SOWAHA, ABCC11, OR2L2, OR6T1, LRRC49, USH1C,
XXYLT1, CSMD1, CTDSP2, SELENOV, UBTD1, TAP1, PABIR1, OR2W1, PPFIBP2, ASB6, MAMSTR, CAMK2N2, SLFN13, NPBWR1, MYH13, LTAP1, CBLN4, RASGRP2, CDK5RAP1, EPYC, SPATA2, UGT1A8, LGALS1, SDR42E1, ALPG,
MAP7D3, XRCC1, MCRIP2, CLDN19, GABRA4, LAPTM4A, SMIM10, LARGE1, ACVR2B, DUOXA2, GET4, SLC12A8, HYAL3, HS3ST3B1, KLF16, SH3GLB1, PRDX2, SLCO5A1, CISD3, SORD, IQCC, SCFD2, KRTAP25-1, GRIN2A, P2RX2,
MEFV, ZYG11B, SLC2A11, FOXRED2, SPRYD7, ALG5, FAM167B, GLI4, IDE
